Matrix metalloproteinase-10 (MMP-10)
Therapeutic Target Database, patented-recorded target

Gene: MMP10
Synonyms: Transin-2; Stromelysin-2; STMY2; SL-2
Class: Peptidase
EC number: EC 3.4.24.22
Function: Activates procollagenase. Can degrade fibronectin, gelatins of type I, III, IV, and V; weakly collagens III, IV, and V.

Drugs by highest clinical status
Patented: EEA (inhibitor); 3ts4 (inhibitor); EEC (inhibitor)
Investigative: CM-352 (inhibitor)
